Organism: Candida albicans SC5314
Source: Candida Genome Database phenotype annotations

Genes whose perturbation gives this phenotype (2):
- CRP1 (Crp1p): null, heterozygous diploid, classical genetics PMID:10940034; null, homozygous diploid, classical genetics PMID:10737803; null, homozygous diploid, classical genetics, SD medium
- CUP1 (Cup1p): null, homozygous diploid, classical genetics, slightly increased sensitivity to copper PMID:10737803

Phenotype: metal resistance: decreased (copper)
Parent terms: is a metal resistance: decreased
